Organism: Rattus norvegicus
Source: miEAA, KEGG mature

microRNAs (19):
rno-miR-378a-3p rno-miR-141-3p rno-miR-290 rno-miR-331-3p rno-miR-494-3p rno-miR-124-3p rno-miR-320-3p rno-miR-384-5p rno-miR-214-3p rno-miR-34a-3p rno-miR-30c-1-3p rno-let-7a-5p rno-miR-29b-3p rno-miR-99a-5p rno-miR-322-5p rno-miR-21-5p rno-miR-9a-5p rno-miR-134-5p rno-miR-133a-5p

microRNA set: Regulation of actin cytoskeleton
